Organism: Homo sapiens
Source: Harmonizome dataset HMDB Metabolites of Enzymes
Set type: metabolite
Association: protein-metabolite associations by manual literature curation
Measurement: association by literature curation

Genes (34):
APOA1, APOA4, APOA5, APOB, APOC3, APOE, CD36, CEL, CES1, CETP, CPT1A, CPT1B, CPT2, DGAT1, DGAT2, LIPA, LIPC, LIPE, LIPF, LIPG, LPL, MGLL, MOGAT1, MOGAT2, MOGAT3,
MTTP, P4HB, PLB1, PNLIP, PNLIPRP1, PNLIPRP2, PNPLA3, PNPLA4, SLC27A1

Gene list: TG(20:4(5Z,8Z,11Z,14Z)/20:3n6/22:6(4Z,7Z,10Z,13Z,16Z,19Z))
Link: http://www.hmdb.ca/metabolites/HMDB54219
